SFRP5 (Homo sapiens): relations recorded in MSigDB transcription factor motif sets

SFRP5 has its expression controlled by GATA1; GATA6; LMO2.